regulation of growth hormone secretion
Canis lupus familiaris, Gene Ontology annotations

Any process that modulates the frequency, rate or extent of the regulated release of growth hormone from a cell.

Identifier: GO:0060123
Parent terms: is a regulation of peptide hormone secretion
Regulates: regulates growth hormone secretion
Child terms with annotated genes: positive regulation of growth hormone secretion (1)
Aspect: biological process
Evidence codes: IEA electronic annotation

Genes annotated directly (1):
- CHD7 (chromodomain helicase DNA binding protein 7): involved in, IEA

Further genes annotated to more specific terms (1):
- GHRL (ghrelin and obestatin prepropeptide)
